# PMC10912719__F2

Organism: Homo sapiens
Source: Harmonizome dataset PFOCR Pathway Figure Associations 2024
Set type: pathway
Association: protein-pathway associations extracted from figures in published literature
Measurement: association by literature curation

DNPNB pathway (Pathway Figure Optical Character Recognition, )

Genes (9):
PURA, GMPS, PPAT, GLA, ADSL, PAICS, FH, ATIC, PURB

Study: PMC10912719
Link: https://pfocr.wikipathways.org/figures/PMC10912719__F2.html
